GO term: ribonuclease P RNA binding
Species: Homo sapiens
Database: Gene Ontology annotations
Description: Binding to RNA subunit of ribonuclease P.
Identifier: GO:0033204
Synonyms: RNase P RNA binding
Parent terms: is a RNA binding
Aspect: molecular function
Evidence codes: IBA biological aspect of ancestor; IDA direct assay; IEA electronic annotation

Genes annotated directly (10):
- POP4 (POP4 ribonuclease P/MRP subunit): enables, IDA PMID:16723659; IDA PMID:30454648; IEA; IBA
- RPP14 (ribonuclease P/MRP subunit p14): enables, IDA PMID:16723659; IDA PMID:30454648; IBA
- RPP38 (ribonuclease P/MRP subunit p38): enables, IDA PMID:30454648; IBA
- RPP21 (ribonuclease P subunit p21): enables, IDA PMID:16723659; IDA PMID:30454648
- RPP40 (ribonuclease P/MRP subunit p40): enables, IDA PMID:30454648
- RPP30 (ribonuclease P/MRP subunit p30): enables, IDA PMID:16723659; IDA PMID:30454648
- POP7 (POP7 ribonuclease P/MRP subunit): enables, IDA PMID:16723659; IDA PMID:20215441; IDA PMID:30454648
- POP1 (POP1 ribonuclease P/MRP subunit): enables, IDA PMID:16723659; IDA PMID:30454648
- RPP25 (ribonuclease P/MRP subunit p25): enables, IDA PMID:16723659; IDA PMID:30454648
- POP5 (POP5 ribonuclease P/MRP subunit): enables, IDA PMID:16723659; IDA PMID:30454648; IEA; IBA
